Ras converting CAAX endopeptidase 1 (RCE1)
Therapeutic Target Database, literature-reported target

Gene: RCE1
Synonyms: hRCE1; RCE1B; RCE1A; RCE1 homolog; Prenyl protein-specific endoprotease 2; Farnesylated proteins-converting enzyme 2; FACE2; FACE-2; CAAX prenyl protease 2
EC number: EC 3.4.22.-
Function: Proteolytically removes the C-terminal three residues of farnesylated and geranylated proteins. Seems to be able to process K-Ras, N-Ras, H-Ras, RAP1B and G-gamma-1.

Drugs by highest clinical status
Investigative: CID16197121 (inhibitor); PMID17942791C3 (inhibitor)
